Organism: Mus musculus
Source: Gene Ontology annotations
Aspect: biological process
Evidence codes: IDA direct assay; IMP mutant phenotype

Genes annotated directly (4):
- Tcf7 (transcription factor 7, T cell specific): involved in, IMP PMID:23562159
- Sox13 (SRY (sex determining region Y)-box 13): acts upstream of or within, IDA PMID:21737317
- Rorc (RAR-related orphan receptor gamma): acts upstream of or within, IDA PMID:21737317
- Egr3 (early growth response 3): acts upstream of or within, IDA PMID:21737317

Further genes annotated to more specific terms (10):
Stat5b, Lck, Syk, Gimap5, Nckap1l, Ptprc, Stat5a, Sox4, Lef1, Gimap3

GO term: regulation of gamma-delta T cell differentiation
Any process that modulates the frequency, rate or extent of gamma-delta T cell differentiation.
Identifier: GO:0045586
Synonyms: regulation of gamma-delta T lymphocyte differentiation; regulation of gamma-delta T-cell differentiation; regulation of gamma-delta T-lymphocyte differentiation
Parent terms: is a regulation of T cell differentiation; is a regulation of gamma-delta T cell activation
Regulates: regulates gamma-delta T cell differentiation
Child terms with annotated genes: positive regulation of gamma-delta T cell differentiation (11)
